# familial renal glucosuria

Organism: Rattus norvegicus
Source: Alliance of Genome Resources disease annotations
Evidence codes: IEA electronic annotation

A renal glycosuria that has material basis in homozygous, compound heterozygous, or heterozygous mutation in the SLC5A2 gene on chromosome 16p11.2.

Associated genes (1):
- Slc5a2 (solute carrier family 5 member 2): implicated via orthology, IEA based on SLC5A2 (Hsa)

Identifier: DOID:0070613
Synonyms: familial renal glycosuria; FRG; hereditary renal glycosuria; SGLT2 deficiency; SLC5A2-RELATED CONDITION
Parent terms: is a autosomal dominant disease; is a autosomal recessive disease; is a renal glycosuria
